Organism: Homo sapiens
Source: RegNetwork

Targets (8):
ACO1, AP1M1, GCLC, MCAT, PGF, PRNP, SNCB, SOD1

Regulator: MTF1 (metal regulatory transcription factor 1)
